Organism: Danio rerio
Source: Alliance of Genome Resources disease annotations (part 2 of 2)
Evidence codes: IEA electronic annotation; TAS traceable author statement

Associated genes, continued:
- itga2.3: implicated via orthology, IEA based on ITGA2 (Hsa)
- kcnj11: marker via orthology, IEA based on Kcnj11 (Rno) | implicated via orthology, IEA based on KCNJ11 (Hsa)
- kcnj2a: implicated via orthology, IEA based on KCNJ2 (Hsa)
- kcnj2b: implicated via orthology, IEA based on KCNJ2 (Hsa)
- kcnmb2a: marker via orthology, IEA based on Kcnmb1 (Rno)
- kcnq1.1: implicated via orthology, IEA based on KCNQ1 (Hsa)
- kcnq1.2: implicated via orthology, IEA based on KCNQ1 (Hsa)
- kdr: marker via orthology, IEA based on KDR (Hsa)
- kif6 (kinesin family member 6): implicated via orthology, IEA based on KIF6 (Hsa)
- kl: marker via orthology, IEA based on Kl (Rno)
- klf11a: implicated via orthology, IEA based on KLF11 (Hsa)
- klf11b: implicated via orthology, IEA based on KLF11 (Hsa)
- lcn15: marker via orthology, IEA based on Ptgds (Rno)
- lectin: marker via orthology, IEA based on Reg3b (Rno)
- lepa: implicated via orthology, IEA based on Lep (Mmu), Lep (Rno); IEA based on LEP (Hsa)
- lepb: implicated, TAS (ibl55) PMID:33705349; TAS (ibl54) PMID:33705349 | implicated via orthology, IEA based on Lep (Mmu); IEA based on LEP (Hsa)
- lepr: implicated via orthology, IEA based on LEPR (Hsa); IEA based on LEPR (Hsa), Lepr (Mmu), Lepr (Rno)
- lipca: implicated via orthology, IEA based on LIPC (Hsa)
- lipea: marker via orthology, IEA based on LIPE (Hsa)
- lipeb: marker via orthology, IEA based on LIPE (Hsa)
- lmna: implicated via orthology, IEA based on LMNA (Hsa)
- lnpep: marker via orthology, IEA based on LNPEP (Hsa)
- lpla: implicated via orthology, IEA based on LPL (Hsa) | marker via orthology, IEA based on LPL (Hsa), Lpl (Rno)
- lta: implicated via orthology, IEA based on LTA (Hsa)
- madd (MAP-kinase activating death domain): implicated via orthology, IEA based on Madd (Mmu)
- mafaa: implicated via orthology, IEA based on Mafa (Mmu) | marker via orthology, IEA based on MAFA (Hsa), Mafa (Rno)
- map1lc3a: marker via orthology, IEA based on Map1lc3a (Rno)
- mapk1: implicated via orthology, IEA based on Mapk1 (Rno)
- mapk3: implicated via orthology, IEA based on Mapk3 (Rno)
- mapk8a (mitogen-activated protein kinase 8a): implicated via orthology, IEA based on MAPK8 (Hsa), Mapk8 (Rno)
- mapk8b: implicated via orthology, IEA based on MAPK8 (Hsa), Mapk8 (Rno)
- mapk8ip1a: implicated via orthology, IEA based on MAPK8IP1 (Hsa)
- mapk8ip1b: implicated via orthology, IEA based on MAPK8IP1 (Hsa)
- mapk9: implicated via orthology, IEA based on MAPK9 (Hsa)
- mfn2: marker via orthology, IEA based on MFN2 (Hsa)
- mhc1uba: implicated via orthology, IEA based on HFE (Hsa)
- mhc1uma: implicated via orthology, IEA based on HFE (Hsa)
- mhc1zba: implicated via orthology, IEA based on HFE (Hsa)
- mhc1zca: implicated via orthology, IEA based on HFE (Hsa)
- mhc1zda: implicated via orthology, IEA based on HFE (Hsa)
- mhc1zea: implicated via orthology, IEA based on HFE (Hsa)
- mhc1zfa: implicated via orthology, IEA based on HFE (Hsa)
- mhc1zja: implicated via orthology, IEA based on HFE (Hsa)
- mhc2daa: implicated via orthology, IEA based on HLA-DQA1 (Hsa)
- mhc2dga: implicated via orthology, IEA based on HLA-DQA1 (Hsa)
- mif: marker via orthology, IEA based on Mif (Rno)
- mir122: marker via orthology, IEA based on MIR122 (Hsa)
- mir223: marker via orthology, IEA based on MIR223 (Hsa)
- mki67: marker via orthology, IEA based on Mki67 (Rno)
- mmp2: marker via orthology, IEA based on MMP2 (Hsa)
- mmp30: marker via orthology, IEA based on Mmp3 (Rno)
- mmp9: marker via orthology, IEA based on MMP9 (Hsa), Mmp9 (Rno)
- mpst (mercaptopyruvate sulfurtransferase): marker via orthology, IEA based on Mpst (Rno)
- mt-co2: marker via orthology, IEA based on Mt-co2 (Rno)
- mt-cyb: marker via orthology, IEA based on Mt-cyb (Rno)
- mt-nd1: marker via orthology, IEA based on Mt-nd1 (Rno) | implicated via orthology, IEA based on MT-ND1 (Hsa)
- mt2: implicated via orthology, IEA based on MT2A (Hsa)
- mthfr: implicated via orthology, IEA based on MTHFR (Hsa)
- mtnr1aa: marker via orthology, IEA based on Mtnr1a (Rno)
- mtnr1ab: marker via orthology, IEA based on Mtnr1a (Rno)
- mtnr1al (melatonin receptor type 1A like): marker via orthology, IEA based on Mtnr1a (Rno)
- mtnr1ba: implicated via orthology, IEA based on MTNR1B (Hsa) | marker via orthology, IEA based on MTNR1B (Hsa)
- mtnr1bb: marker via orthology, IEA based on MTNR1B (Hsa) | implicated via orthology, IEA based on MTNR1B (Hsa)
- mtor (mechanistic target of rapamycin kinase): implicated via orthology, IEA based on MTOR (Hsa) | marker via orthology, IEA based on Mtor (Rno)
- mtr: implicated via orthology, IEA based on metr-1 (Cel) | marker via orthology, IEA based on Mtr (Rno)
- nampt1: marker via orthology, IEA based on NAMPT (Hsa)
- nampt2 (nicotinamide phosphoribosyltransferase 2): marker via orthology, IEA based on NAMPT (Hsa)
- nampt3.1: marker via orthology, IEA based on NAMPT (Hsa)
- nampt3.2: marker via orthology, IEA based on NAMPT (Hsa)
- nampt4.1: marker via orthology, IEA based on NAMPT (Hsa)
- neurod1: implicated via orthology, IEA based on NEUROD1 (Hsa)
- neurog3: implicated via orthology, IEA based on NEUROG3 (Hsa)
- nfe2l1a: implicated via orthology, IEA based on Nfe2l1 (Mmu)
- nfe2l1b: implicated via orthology, IEA based on Nfe2l1 (Mmu)
- nfe2l2a: marker via orthology, IEA based on Nfe2l2 (Rno)
- nog1: marker via orthology, IEA based on Nog (Rno)
- nog3: marker via orthology, IEA based on Nog (Rno)
- nos1: marker via orthology, IEA based on Nos1 (Rno)
- nos2a: marker via orthology, IEA based on Nos2 (Rno) | implicated via orthology, IEA based on NOS2 (Hsa)
- nos2b: marker via orthology, IEA based on Nos2 (Rno) | implicated via orthology, IEA based on NOS2 (Hsa)
- nppb (natriuretic peptide B): marker via orthology, IEA based on NPPB (Hsa)
- npy: implicated via orthology, IEA based on NPY (Hsa)
- nr0b2a: implicated via orthology, IEA based on NR0B2 (Hsa)
- nr0b2b: implicated via orthology, IEA based on NR0B2 (Hsa)
- nr1h3: marker via orthology, IEA based on NR1H3 (Hsa)
- nr2f1a: implicated via orthology, IEA based on svp (Dme)
- nr2f1b: implicated via orthology, IEA based on svp (Dme)
- nr2f2 (nuclear receptor subfamily 2, group F, member 2): implicated via orthology, IEA based on svp (Dme)
- nr2f5 (nuclear receptor subfamily 2, group F, member 5): implicated via orthology, IEA based on svp (Dme)
- nr2f6a: implicated via orthology, IEA based on svp (Dme)
- nr2f6b: implicated via orthology, IEA based on svp (Dme)
- nr3c1: implicated via orthology, IEA based on Nr3c1 (Rno)
- ntd5: marker via orthology, IEA based on APOH (Hsa)
- nucb2a (nucleobindin 2a): marker via orthology, IEA based on NUCB2 (Hsa), Nucb2 (Rno)
- nucb2b: marker via orthology, IEA based on NUCB2 (Hsa), Nucb2 (Rno)
- ogg1: marker via orthology, IEA based on OGG1 (Hsa)
- ogt.1: implicated via orthology, IEA based on ogt-1 (Cel)
- oxct1a: marker via orthology, IEA based on Oxct1 (Rno)
- oxct1b: marker via orthology, IEA based on Oxct1 (Rno)
- oxt: marker via orthology, IEA based on Avp (Rno)
- p2ry12: implicated via orthology, IEA based on P2RY12 (Hsa)
- pappaa: marker via orthology, IEA based on PAPPA (Hsa)
- pappab: marker via orthology, IEA based on PAPPA (Hsa)
- parla: implicated via orthology, IEA based on PARL (Hsa) | marker via orthology, IEA based on PARL (Hsa)
- parlb: implicated via orthology, IEA based on PARL (Hsa) | marker via orthology, IEA based on PARL (Hsa)
- parp1: implicated via orthology, IEA based on parp-1 (Cel) | marker via orthology, IEA based on PARP1 (Hsa)
- pax4 (paired box 4): implicated via orthology, IEA based on PAX4 (Hsa), Pax4 (Rno); IEA based on PAX4 (Hsa)
- pax6a: marker via orthology, IEA based on Pax6 (Rno)
- pax6b: marker via orthology, IEA based on Pax6 (Rno)
- pck1: implicated via orthology, IEA based on PCK1 (Hsa), Pck1 (Rno)
- pcsk1: marker via orthology, IEA based on Pcsk1 (Rno) | implicated via orthology, IEA based on PCSK1 (Hsa), Pcsk1 (Rno)
- pcsk2: implicated via orthology, IEA based on PCSK2 (Hsa)
- pdx1: implicated via orthology, IEA based on PDX1 (Hsa) | marker via orthology, IEA based on PDX1 (Hsa), Pdx1 (Rno)
- phox2a: implicated via orthology, IEA based on Phox2a (Mmu)
- pik3c2a: marker via orthology, IEA based on PIK3C2A (Hsa)
- pik3c2g: implicated via orthology, IEA based on PIK3C2G (Hsa)
- pik3cb: implicated via orthology, IEA based on Pi3K92E (Dme) | marker via orthology, IEA based on PIK3CB (Hsa)
- pik3cd: implicated via orthology, IEA based on Pi3K92E (Dme)
- pik3r1: implicated via orthology, IEA based on PIK3R1 (Hsa) | marker via orthology, IEA based on Pik3r1 (Rno)
- pklr: implicated via orthology, IEA based on PKLR (Hsa)
- pla2g7: implicated via orthology, IEA based on PLA2G7 (Hsa)
- plat: implicated via orthology, IEA based on PLAT (Hsa)
- pln1: marker via orthology, IEA based on Pln (Rno)
- pnpla3: implicated via orthology, IEA based on PNPLA3 (Hsa)
- pomca: marker via orthology, IEA based on Pomc (Rno)
- pomcb: marker via orthology, IEA based on Pomc (Rno)
- pon1: implicated via orthology, IEA based on PON1 (Hsa)
- pon2: implicated via orthology, IEA based on PON2 (Hsa)
- pparda: implicated via orthology, IEA based on PPARD (Hsa), Ppard (Mmu)
- ppardb: implicated via orthology, IEA based on PPARD (Hsa), Ppard (Mmu)
- pparg (peroxisome proliferator-activated receptor gamma): implicated via orthology, IEA based on PPARG (Hsa)
- ppargc1a: implicated via orthology, IEA based on PPARGC1A (Hsa) | marker via orthology, IEA based on PPARGC1A (Hsa), Ppargc1a (Rno)
- ppargc1b: implicated via orthology, IEA based on PPARGC1B (Hsa)
- ppp1caa: implicated via orthology, IEA based on Pp1-87B (Dme)
- ppp1cab: implicated via orthology, IEA based on Pp1-87B (Dme)
- ppp1r3aa: implicated via orthology, IEA based on PPP1R3A (Hsa), Ppp1r3a (Mmu); IEA based on PPP1R3A (Hsa)
- ppp1r3ab: implicated via orthology, IEA based on PPP1R3A (Hsa), Ppp1r3a (Mmu); IEA based on PPP1R3A (Hsa)
- ppp1r3ca: implicated via orthology, IEA based on Ppp1r3c (Mmu)
- ppp1r3cb: implicated via orthology, IEA based on Ppp1r3c (Mmu)
- ppp2cab: marker via orthology, IEA based on Ppp2ca (Rno)
- prkaa1: implicated via orthology, IEA based on Prkaa1 (Rno)
- prkaa2: implicated via orthology, IEA based on PRKAA2 (Hsa)
- prkceb: marker via orthology, IEA based on Prkce (Rno)
- prkci: implicated via orthology, IEA based on Prkci (Mmu)
- prkcz: marker via orthology, IEA based on Prkcz (Rno)
- prkn: marker via orthology, IEA based on Prkn (Rno)
- ptgdsa (prostaglandin D2 synthase a): marker via orthology, IEA based on Ptgds (Rno)
- ptgdsb.1: marker via orthology, IEA based on Ptgds (Rno)
- ptgdsb.2 (prostaglandin D2 synthase b, tandem duplicate 2): marker via orthology, IEA based on Ptgds (Rno)
- ptgis: marker via orthology, IEA based on PTGIS (Hsa)
- ptgs2a: marker via orthology, IEA based on Ptgs2 (Rno)
- ptgs2b: marker via orthology, IEA based on Ptgs2 (Rno)
- pth1a: implicated via orthology, IEA based on PTH (Hsa)
- pth1b: implicated via orthology, IEA based on PTH (Hsa)
- ptpn1: implicated via orthology, IEA based on PTPN1 (Hsa)
- ptprda: implicated via orthology, IEA based on PTPRD (Hsa)
- ptprdb: implicated via orthology, IEA based on PTPRD (Hsa)
- rbfox2: marker via orthology, IEA based on RBFOX2 (Hsa)
- rbp4: implicated via orthology, IEA based on RBP4 (Hsa) | marker via orthology, IEA based on RBP4 (Hsa); IEA based on RBP4 (Hsa), Rbp4 (Rno)
- rheb: implicated via orthology, IEA based on Rheb (Dme)
- rhebl1: implicated via orthology, IEA based on Rheb (Dme)
- rps6kb1a: implicated via orthology, IEA based on S6k (Dme)
- rps6kb1b: implicated via orthology, IEA based on S6k (Dme)
- rrad: implicated via orthology, IEA based on RRAD (Hsa)
- s100p: marker via orthology, IEA based on Kcnmb1 (Rno)
- scn1ba: marker via orthology, IEA based on Scn1b (Rno)
- scn1bb: marker via orthology, IEA based on Scn1b (Rno)
- sdc2: marker via orthology, IEA based on SDC2 (Hsa)
- sdhb: implicated via orthology, IEA based on Sdhb (Mmu)
- sele: implicated via orthology, IEA based on SELL (Hsa) | marker via orthology, IEA based on SELP (Hsa)
- selp: marker via orthology, IEA based on SELP (Hsa)
- serpina1: implicated via orthology, IEA based on Serpina12 (Rno)
- serpina1l: implicated via orthology, IEA based on Serpina12 (Rno)
- serpina7: implicated via orthology, IEA based on Serpina12 (Rno)
- serpinc1: marker via orthology, IEA based on SERPINC1 (Hsa)
- serpine1: implicated via orthology, IEA based on SERPINE1 (Hsa), Serpine1 (Rno)
- serpinf1: implicated via orthology, IEA based on SERPINF1 (Hsa); IEA based on Serpinf1 (Rno) | marker via orthology, IEA based on SERPINF1 (Hsa), Serpinf1 (Rno)
- sgcg: implicated via orthology, IEA based on SGCG (Hsa)
- shbg: implicated via orthology, IEA based on SHBG (Hsa)
- si:busm1-194e12.8: implicated via orthology, IEA based on HLA-DQA1 (Hsa)
- si:ch211-125e6.11: marker via orthology, IEA based on Reg3b (Rno)
- si:ch211-125e6.12: marker via orthology, IEA based on Reg3b (Rno)
- si:ch211-125e6.13: marker via orthology, IEA based on Reg3b (Rno)
- si:ch211-125e6.14: marker via orthology, IEA based on Reg3b (Rno)
- si:ch211-125e6.5 (si:ch211-125e6.5): marker via orthology, IEA based on Reg3b (Rno)
- si:ch211-186e20.7: implicated via orthology, IEA based on Serpina12 (Rno)
- si:ch211-217a12.1: marker via orthology, IEA based on Gpt (Rno)
- si:ch211-225p5.8: marker via orthology, IEA based on Scn1b (Rno)
- si:ch211-226m16.2: marker via orthology, IEA based on CHI3L1 (Hsa)
- si:ch211-284e13.4: implicated via orthology, IEA based on chico (Dme)
- si:ch73-208g10.1: marker via orthology, IEA based on Icam1 (Rno)
- si:ch73-236c18.3: marker via orthology, IEA based on GGT1 (Hsa)
- si:ch73-335l21.1: implicated via orthology, IEA based on chico (Dme)
- si:ch73-59p9.2: marker via orthology, IEA based on GGT1 (Hsa)
- si:dkey-211g8.9: implicated via orthology, IEA based on FFAR1 (Hsa)
- si:dkey-222h21.12: marker via orthology, IEA based on GGT1 (Hsa)
- si:dkey-239j18.2: marker via orthology, IEA based on CTSL (Hsa)
- si:dkey-241l7.2: marker via orthology, IEA based on Reg3b (Rno)
- si:dkey-241l7.3: marker via orthology, IEA based on Reg3b (Rno)
- si:dkey-241l7.4: marker via orthology, IEA based on Reg3b (Rno)
- si:dkey-241l7.5: marker via orthology, IEA based on Reg3b (Rno)
- si:dkey-241l7.6: marker via orthology, IEA based on Reg3b (Rno)
- si:zfos-411a11.2 (si:zfos-411a11.2): implicated via orthology, IEA based on CYP2C9 (Hsa) | marker via orthology, IEA based on CYP2E1 (Hsa)
- sirt3: marker via orthology, IEA based on SIRT3 (Hsa)
- slc2a1a: implicated via orthology, IEA based on SLC2A1 (Hsa)
- slc2a1b: implicated via orthology, IEA based on SLC2A1 (Hsa)
- slc2a2: implicated via orthology, IEA based on SLC2A2 (Hsa); IEA based on SLC2A2 (Hsa), Slc2a2 (Mmu)
- slc2a3a: marker via orthology, IEA based on SLC2A3 (Hsa)
- slc2a3b: marker via orthology, IEA based on SLC2A3 (Hsa)
- slc30a8: implicated via orthology, IEA based on SLC30A8 (Hsa)
- slc9a1a: marker via orthology, IEA based on Slc9a1 (Rno)
- slc9a1b: marker via orthology, IEA based on Slc9a1 (Rno)
- smad4a: marker via orthology, IEA based on Smad4 (Rno)
- smad4b: marker via orthology, IEA based on Smad4 (Rno)
- smc1al: marker via orthology, IEA based on Smc1a (Rno)
- snap25a (synaptosome associated protein 25a): implicated via orthology, IEA based on Snap25 (Mmu)
- snap25b: implicated via orthology, IEA based on Snap25 (Mmu)
- socs3a: marker via orthology, IEA based on SOCS3 (Hsa), Socs3 (Rno)
- socs3b: marker via orthology, IEA based on SOCS3 (Hsa), Socs3 (Rno)
- sod1: marker via orthology, IEA based on SOD1 (Hsa)
- sod2: implicated via orthology, IEA based on SOD2 (Hsa)
- sod3a: implicated via orthology, IEA based on SOD3 (Hsa)
- sod3b: implicated via orthology, IEA based on SOD3 (Hsa)
- src: implicated via orthology, IEA based on SRC (Hsa), Src (Rno)
- srd5a1: marker via orthology, IEA based on Srd5a1 (Rno)
- srebf1: implicated via orthology, IEA based on SREBF1 (Hsa) | marker via orthology, IEA based on Srebf1 (Rno)
- srebf2: implicated via orthology, IEA based on SREBF2 (Hsa)
- star: marker via orthology, IEA based on Star (Rno)
- stat3 (signal transducer and activator of transcription 3 (acute-phase response factor)): implicated via orthology, IEA based on STAT3 (Hsa)
- stx1a: marker via orthology, IEA based on STX1A (Hsa)
- syt11a: marker via orthology, IEA based on SYT11 (Hsa)
- syt11b: marker via orthology, IEA based on SYT11 (Hsa)
- syt13: marker via orthology, IEA based on SYT13 (Hsa)
- syt4 (synaptotagmin IV): marker via orthology, IEA based on SYT4 (Hsa)
- syt7a: marker via orthology, IEA based on SYT7 (Hsa)
- syt7b: marker via orthology, IEA based on SYT7 (Hsa)
- tbc1d4: implicated via orthology, IEA based on TBC1D4 (Hsa)
- tcf7l2: implicated, TAS (zf55) PMID:28851992 | implicated via orthology, IEA based on TCF7L2 (Hsa)
- tgfb1a: marker via orthology, IEA based on TGFB1 (Hsa), Tgfb1 (Rno)
- tgfb1b: marker via orthology, IEA based on TGFB1 (Hsa)
- tgfbr2a: marker via orthology, IEA based on Tgfbr2 (Rno)
- tgfbr2b: marker via orthology, IEA based on Tgfbr2 (Rno)
- thbd: marker via orthology, IEA based on THBD (Hsa); IEA based on THBD (Hsa), Thbd (Rno)
- tlr4ba (toll-like receptor 4b, duplicate a): marker via orthology, IEA based on TLR4 (Hsa), Tlr4 (Rno) | implicated via orthology, IEA based on TLR4 (Hsa)
- tmem18 (transmembrane protein 18): implicated via orthology, IEA based on Tmem18 (Dme)
- tnfa (tumor necrosis factor a (TNF superfamily, member 2)): implicated via orthology, IEA based on LTA (Hsa); IEA based on LTA (Hsa), Tnf (Rno) | marker via orthology, IEA based on TNF (Hsa)
- tnfb: implicated via orthology, IEA based on LTA (Hsa) | marker via orthology, IEA based on TNF (Hsa)
- tnfrsf11b (tumor necrosis factor receptor superfamily, member 11b): marker via orthology, IEA based on TNFRSF11B (Hsa)
- tnfrsf1a (tumor necrosis factor receptor superfamily, member 1a): marker via orthology, IEA based on Tnfrsf1a (Rno)
- trpa1a: implicated via orthology, IEA based on Trpa1 (Rno)
- trpa1b: implicated via orthology, IEA based on Trpa1 (Rno)
- trpc1: marker via orthology, IEA based on Trpc1 (Rno)
- trpc6a: marker via orthology, IEA based on Trpc6 (Rno)
- trpc6b: marker via orthology, IEA based on Trpc6 (Rno)
- ube2e2: implicated via orthology, IEA based on UBE2E2 (Hsa)
- uchl1: implicated via orthology, IEA based on Uch (Dme)
- uchl3: implicated via orthology, IEA based on Uch (Dme)
- ucp1: implicated via orthology, IEA based on UCP1 (Hsa)
- ucp2: marker via orthology, IEA based on Ucp2 (Rno) | implicated via orthology, IEA based on UCP2 (Hsa), Ucp2 (Rno)
- ucp3: implicated via orthology, IEA based on UCP3 (Hsa), Ucp3 (Rno); IEA based on UCP3 (Hsa) | marker via orthology, IEA based on UCP3 (Hsa)
- ugt1a4: marker via orthology, IEA based on Ugt1a1 (Rno), Ugt1a6a (Rno), Ugt1a7c (Rno)
- ugt1a5: marker via orthology, IEA based on Ugt1a1 (Rno), Ugt1a6a (Rno), Ugt1a7c (Rno)
- ugt1a7: marker via orthology, IEA based on Ugt1a1 (Rno)
- ugt1b1: marker via orthology, IEA based on Ugt1a1 (Rno), Ugt1a6a (Rno), Ugt1a7c (Rno)
- ugt1b2: marker via orthology, IEA based on Ugt1a1 (Rno)
- ugt1b3: marker via orthology, IEA based on Ugt1a1 (Rno)
- ugt1b4 (UDP glucuronosyltransferase 1 family, polypeptide B4): marker via orthology, IEA based on Ugt1a1 (Rno)
- ugt1b5: marker via orthology, IEA based on Ugt1a1 (Rno)
- ugt1b7: marker via orthology, IEA based on Ugt1a1 (Rno), Ugt1a6a (Rno), Ugt1a7c (Rno)
- usf1: implicated via orthology, IEA based on USF1 (Hsa)
- uts2a: implicated via orthology, IEA based on UTS2 (Hsa) | marker via orthology, IEA based on UTS2 (Hsa)
- uts2b: marker via orthology, IEA based on UTS2 (Hsa) | implicated via orthology, IEA based on UTS2 (Hsa)
- vcam1a (vascular cell adhesion molecule 1a): marker via orthology, IEA based on VCAM1 (Hsa)
- vcam1b: marker via orthology, IEA based on VCAM1 (Hsa)
- vegfaa: marker via orthology, IEA based on VEGFA (Hsa)
- vegfab: marker via orthology, IEA based on VEGFA (Hsa)
- vps26a: implicated via orthology, IEA based on VPS26A (Hsa)
- vwf: marker via orthology, IEA based on VWF (Hsa)
- wfs1a: implicated via orthology, IEA based on WFS1 (Hsa)
- wfs1b: implicated via orthology, IEA based on WFS1 (Hsa)
- xrcc1: implicated via orthology, IEA based on XRCC1 (Hsa)
- zgc:113828: implicated via orthology, IEA based on Serpina12 (Rno)
- zgc:123107: implicated via orthology, IEA based on HLA-DQA1 (Hsa)
- zgc:153704: marker via orthology, IEA based on Ptgds (Rno)
- zgc:153993: marker via orthology, IEA based on Bax (Rno)
- zgc:172053: marker via orthology, IEA based on Reg3b (Rno)
- zgc:174153 (zgc:174153): marker via orthology, IEA based on CTSL (Hsa)
- zgc:174154 (zgc:174154): marker via orthology, IEA based on CTSL (Hsa)
- zgc:174259: implicated via orthology, IEA based on Serpina12 (Rno)
- zgc:174260: implicated via orthology, IEA based on Serpina12 (Rno)
- zgc:174855: marker via orthology, IEA based on CTSL (Hsa)
- zmp:0000001138: marker via orthology, IEA based on B2M (Hsa)
- zmpste24: implicated via orthology, IEA based on STE24 (Sce)

Further genes annotated to more specific terms (109):
ace2, aldh3b1, angpt1, apoa4b.3, atg7, bcor, bfb, cald1a, cald1b, calua, calub, ccn1, cd28, cd59a, cfb, cfbl, cfh, cfhl1, cfhl2, cldn1, clu, col5a2a, col5a2b, col6a3, coro1ca,
coro1cb, cyba, dll4, egfra, egfrb, elna, elnb, elovl4a, elovl4b, eng, enpp2, enpp2l, ep300a, ep300b, f13a1a.1, f13a1b, fas, flt1, gapdh, gc, glula, glulb, gpx1a, gpx1b, gsr,
hgfa, hgfb, hrasa, hrasb, igfbp1a, igfbp1b, il6r, itga4, itgam.2, itgb3a, itgb3b, kdm1a, keap1b, lnc.veal2, ly97.2, ly97.3, map3k8, mespba, mespbb, mhc2d8.45b1, mhc2dab, mhc2dbb, mhc2dcb, mhc2dgb, mmp14a,
mmp14b, mysm1, ngfa, ngfb, nppa, nutf2, oclna, oclnb, pdgfba, pdgfbb, pdgfrb, pgfa, pik3cg, plk4, ptena, ptenb, ptk2ba, ptk2bb, rnasel2, rnasel3, robo1, sgf29, slit2, smtla, smtlb,
sparc, srsf6a, srsf6b, thbs1a, timm44, vdra, vdrb, vtna, vtnb

Disease: type 2 diabetes mellitus
A diabetes mellitus that is characterized by high blood sugar, insulin resistance, and relative lack of insulin.
Identifier: DOID:9352
Synonyms: adult-onset diabetes mellitus; diabetes mellitus, noninsulin-dependent, late-onset; Diabetes Mellitus, Type II; Diabetes mellitus with hyperinsulinemia; insulin-resistant diabetes mellitus; Ketosis-Resistant Diabetes Mellitus
Parent terms: is a diabetes mellitus
Child terms with annotated genes: lipoatrophic diabetes mellitus (1); diabetic angiopathy (241)
